Organism: Homo sapiens
Source: ChEA3 tissue library, pancreas
Content: genes co-expressed with the factor in samples of this tissue

Co-expressed genes (300):
WDR6, VPS52, ZNF76, GGT7, VPS16, TMEM214, GORASP1, CUL7, TRPC4AP, CNNM3, RP11-949J7.8, ACTR1B, SKIC2, INTS3, ZNF862, CUL9, CMTR1, NXF1, SEC24C, RNF123, RUSF1, SFXN3, EZH1, SMG5, STRADA,
HDAC6, RGL2, VPS11, GBF1, BRD2, SUOX, AAAS, TAF6L, USP19, CTIF, PEX6, IFT172, NISCH, CALCOCO1, PIGO, FBXO31, POLL, PI4KA, COG4, TOM1L2, MOCS1, PI4KB, MMS19, PPIP5K1, RP11-141C7.2,
PHF1, GBA2, TFE3, ACCS, NMT1, GABBR1, BBS1, IPO13, POMT1, DXO, GPR108, WBP1, HGSNAT, TBC1D13, ERGIC3, NUDCD3, TMUB2, CAMTA2, USP20, CHD3, ANKHD1-EIF4EBP3, HECTD3, ZBTB22, POMT2, STK36,
SIN3B, CXXC1, CDK9, KIAA0319L, GPR173, MAU2, STAT2, HMGXB3, MLLT6, GMPPA, SYVN1, ZFYVE27, KDM5C, PIP4K2B, QARS, KAT2A, TMEM63B, SGSM2, CBX7, UNC45A, PLA2G6, SREBF2, ARHGEF17, MED24, MAN1B1,
PPIL2, NCSTN, GTPBP2, IL17RC, KATNIP, FBH1, USP21, MAN2A2, AP1G2, DTX3, ZSWIM8, KLHL22, DCAF8, RING1, ANGEL1, DCAF11, TNS2, ARHGAP1, TYK2, AARS2, PRPF40B, SGSM3, SIDT2, GDI1, ZNF133,
ARHGEF7, SLC39A13, SCAP, ADCY6, ACAD10, DDR1, FRS3, LDB1, APBB3, L3MBTL2, PSKH1, PCED1A, FCSK, KAT5, PTPN23, TUBGCP6, MATCAP1, TMEM8B, PIGG, CICP14, PHLDB1, KLC4, USP35, VPS39, NAA80,
TBC1D9B, ASB16, TSC2, SNED1, ABHD17AP1, GANAB, BTN3A1, DAGLB, RP13-104F24.1, CLK2, KLC2, CDK5RAP3, TBC1D2B, ATP13A1, SH3GLB2, LZTR1, RAP1GAP, FADS3, NAA40, FAM90A11, IL4R, TPCN1, MAN2C1, ANXA9, VAT1,
MAP3K12, PAN2, TRIM39-RPP21, ARFGAP2, MINK1, KIFC3, RP13-104F24.3, KCTD21, BAG6, RAB15, IKBKB, GRK6P1, ATG13, MOGS, SEC16B, PPIAP16, LRSAM1, NUMA1, NAXD, FHOD1, DAPK1, MBTPS1, PDK2, RBM5, STAG3L5P,
CABIN1, FHIP2B, EML3, MED12, TSC1, LAMB2, KANSL3, XXBAC-B562F10.11, PILRB, GHDC, PHETA2, CDK10, POLDIP3, PLXDC1, CHKB, OS9, NRIP2, COQ8B, KCNS1, TEAD3, GGA3, IL11RA, RGS11, SLC9A8, EXOC3,
NOP9, TNPO2, TMEM63A, RP11-106M3.2, DHX38, SH2B1, AD000091.3, TSPOAP1, ATG4B, CNPPD1, C1RL, POFUT2, SLC37A4, AMT, ULK3, TMEM175, CFI, TEPSIN, TAB1, ZNF334, WDTC1, HIP1R, PARVA, TUT1, RP5-981L23.2,
C2CD2L, TAF1C, WASH2P, NIPAL3, WDR91, SMG9, TBC1D17, UNC5CL, VEGFA, DCTN1, TMEM25, PICK1, GAS6, DENND4B, OSTF1P1, ABCF3, EPHA10, GLG1, PGAP3, ITPR3, ARFGAP1, RETSAT, SLC35E2B, SLC17A4, ENTPD6,
CPNE1, SLC35H1, NAGA, CPT1B, POLM, RP13-395E19.2, ABCA2, RECQL5, ADAMTS10, NCKIPSD, TMEM259, RPS5P2, LTO1P1, SMARCC2, TTLL3, ZNF335, GALT, ZNF337, CTSZ, RUNDC1, DELE1, NEURL4, MAST2, MADD, USP40

Transcription factor: RXRB (retinoid X receptor beta)
